Organism: Pseudomonas aeruginosa PAO1
Source: Gene Ontology annotations
Aspect: molecular function
Evidence codes: IBA biological aspect of ancestor; IEA electronic annotation

Genes annotated directly (2):
- PA1564 (sulfurtransferase TusA): enables, IEA
- PA5180 (hypothetical protein): enables, IEA

Genes annotated directly: enables, IBA (4):
PA2605 PA3668 PA0380 PA2608

GO term: sulfur carrier activity
Covalently binding to sulfur and delivering it to an acceptor molecule.
Identifier: GO:0097163
Parent terms: is a molecular carrier activity
